# Cdicb, Kidney

Organism: Mus musculus
Source: singleCellBase
Tissue: Kidney

Markers, PMID 32673289 (2):
Slc4a9, Slc26a4

Papers: Fluid-electrolyte homeostasis requires histone deacetylase function
